Organism: Gallus gallus
Source: Gene Ontology annotations
Aspect: biological process
Evidence codes: IBA biological aspect of ancestor; IEA electronic annotation; ISS sequence or structural similarity

Genes annotated directly (7):
- CD99 (CD99 molecule (D blood group)): involved in, IBA
- MEGF11 (multiple EGF like domains 11): involved in, IEA
- MEGF10 (multiple EGF like domains 10): involved in, IEA
- TJP2 (tight junction protein 2): involved in, IEA
- XG (Xg glycoprotein): involved in, IBA
- MIP (major intrinsic protein of lens fiber): involved in, ISS; IEA
- TSTD1 (thiosulfate sulfurtransferase like domain containing 1): involved in, IBA

Further genes annotated to more specific terms (20):
- AXL (AXL receptor tyrosine kinase)
- BLOC1S4 (biogenesis of lysosomal organelles complex 1 subunit 4)
- CDHR2 (cadherin related family member 2)
- CTNNA3 (catenin alpha 3)
- DSG2 (desmoglein 2)
- DSP (desmoplakin)
- ENTPD1 (ectonucleoside triphosphate diphosphohydrolase 1)
- FERMT3 (FERM domain containing kindlin 3)
- FGA (fibrinogen alpha chain)
- FGB (fibrinogen beta chain)
- FGG (fibrinogen gamma chain)
- FGL1B (fibrinogen like 1B)
- ITGB3 (integrin subunit beta 3)
- JUP (junction plakoglobin)
- P2RY12 (purinergic receptor P2Y12)
- PEAR1 (platelet endothelial aggregation receptor 1)
- PKP2 (plakophilin 2)
- RAP2B (RAP2B, member of RAS oncogene family)
- SLC6A4 (solute carrier family 6 member 4)
- TUBB1 (tubulin beta 1 class VI)

GO term: homotypic cell-cell adhesion
The attachment of a cell to a second cell of the identical type via adhesion molecules.
Identifier: GO:0034109
Parent terms: is a cell-cell adhesion
Child terms with annotated genes: platelet aggregation (14); cardiac muscle cell-cardiac muscle cell adhesion (5); intermicrovillar adhesion (1)
